ceramide metabolic process
Dictyostelium discoideum, Gene Ontology annotations

The chemical reactions and pathways involving ceramides, any N-acylated sphingoid.

Identifier: GO:0006672
Synonyms: ceramide metabolism
Parent terms: is a sphingolipid metabolic process
Child terms with annotated genes: ceramide biosynthetic process (9); ceramide catabolic process (2)
Aspect: biological process
Evidence codes: IC inferred by curator; IEA electronic annotation

Genes annotated directly (4):
- dcd2A (acid ceramidase): acts upstream of or within, IC
- dcd2B (neutral/alkaline nonlysosomal ceramidase family protein): acts upstream of or within, IC
- dcd3A (N-acylsphingosine amidohydrolase): involved in, IEA
- dcd3B (N-acylsphingosine amidohydrolase): involved in, IEA

Further genes annotated to more specific terms (9):
crsA, DDB_G0269908, desA, sgmA, sgmB, sgmC, sgmD, sptA, sptB
